# mitochondrial small ribosomal subunit

Organism: Candida tropicalis MYA-3404
Source: Gene Ontology annotations
Aspect: cellular component
Evidence codes: IEA electronic annotation

The smaller of the two subunits of a mitochondrial ribosome.

Genes annotated directly (1):
- CTRG_03254 (mitochondrial 37S ribosomal protein mS23): part of, IEA

Identifier: GO:0005763
Synonyms: mitochondrial ribosomal small subunit complex; mitochondrial ribosomal SSU complex
Parent terms: is a organellar small ribosomal subunit; is a mitochondrial protein-containing complex; part of mitochondrial ribosome
